# PMC8296534-12885 2021 8309 MOESM1 ESM.docx-0-ABL1 ABL1

Organism: Homo sapiens
Source: Enrichr library Rummagene kinases
Set type: gene sets mined from supplementary tables of open-access papers
Resource: https://rummagene.com/

Genes (111):
ABCA13, ACTG2, AGO3, AHNAK, APEX1, ARID1A, ASCL4, ATP2B3, AXIN2, BCLAF1, BRAF, BRSK1, CBR1, CCND1, CD5L, CDK8, CHD6, CLP1, COL2A1, CREBBP, CRTC1, CTNNA2, CYP2D6, CYP2D7, DDR2,
DIS3L2, DPYD, EPC1, EPHA3, ERCC2, ERRFI1, FAM135B, FANCG, FCGR2A, FCGR2B, FCGR2C, FGFR3, FLI1, FRMPD4, FUBP1, GIGYF1, GPC3, H1-4, H3C13, H3C14, H3C15, HGF, HOXD11, IFITM2, IFITM3,
IL21R, IL7R, IRF6, KDM2B, KDR, KMT2A, LAMA2, LRP6, MAML3, MAX, MIOS, MNX1, MUTYH, MYH10, NCF4, NCOA4, NIN, NOTCH1, NRXN1, OPCML, PABPC1, PABPC3, PALB2, PC, PER1,
PIK3CB, PLAC8, POM121, POM121B, POM121C, PREX2, PRKAR1A, PSMB1, PTPRJ, RAF1, RANBP2, RHOT1, RNF43, RSPO2, SEMA3A, SERPINB3, SERPINB4, SF3B1, SLC67A1, SNCAIP, SOX9, SPSB4, STAT5A, TAF1, TAF1L,
TCL1A, TGFBR2, TGM2, TNN, TRIM58, TUBB3, UMPS, VEGFA, WDTC1, XBP1, ZIC3

Study: PMC8296534
